Transcription factor: LHX6 (LIM homeobox 6)
Species: Homo sapiens
Database: DoRothEA, low-confidence levels D and E
Confidence scale: A (highest, curated) to E (lowest, predicted from motifs or co-expression)

Confidence E, positive mode of regulation (556):
GPM6B NOTCH3 SMR3A PECAM1 MAB21L1 BACE2 MAPK10 RNF111 ADRA1D MCF2 MMRN2 CDH24 CRLS1 CD34 DPY19L1 GARIN1B SLCO2A1 HSPG2 GRPEL2 ST6GALNAC3 BCL6B GGT5 MGAT5B FRMD7 ITGA6
SEPTIN4 FLT1 RCAN1 GTF2B CLEC3B FUT1 FAM110D SLC46A3 HSPB2 OAZ3 ATP6V0D1 NOS3 ELFN1 TGM2 PDGFB FHL5 BTNL9 FAM162B CDA GRK5 SI GUCY1A2 SEMA3F ERICH3 CAPN6
GRIA1 ZFHX3 KL GOLM1 WFDC10B MEOX1 DDX11 ANP32E RIPOR1 CAPN11 EMCN SLC35A1 TINAGL1 GIMAP4 MAPK11 ANGPTL2 DEFB114 TSPAN14 WIPF2 GFOD1 MECOM GIMAP6 PCDH18 RENBP POU2F1
APOL3 CFAP91 CHN1 SEMA6B TJP2 CEP170 KRTAP10-8 TAS2R7 LRRC70 ACKR1 CLSTN2 ZNF792 LCN6 ADGRL4 YME1L1 CYYR1 SH2D3C SLC35G2 SMARCA4 ST6GALNAC1 DMRT3 SWAP70 SRSF5 NDNF EHD4
LFNG DOC2B TM6SF1 ZNF672 TRPV2 HEG1 GPIHBP1 RDH13 RIPOR3 NPR1 MYO5C FMO2 ADAM15 LRRC32 TUT7 SIAH3 KIF19 NTM CDC7 BAALC VSIG1 ALX3 DOK1 PLAGL1 PRKAR1A
C2CD4C DOCK1 RIMS2 ABCG2 SYT15 EFEMP1 IMPG2 SLC52A3 GRIA2 MAP1B TNS2 ELMO1 VTCN1 CBFA2T3 TNFRSF8 PITX1 RIN2 PAM RAMP3 LAIR1 VWF KIF26A NPDC1 CYFIP2 PPEF1
AVPR2 HIGD2A SNTG2 THYN1 EPS8 PRMT6 RXYLT1 PHETA2 DHH OR8S1 NHSL3 GIT1 HYAL2 GCNT2 MALL USP11 FAM177B CALHM2 UGP2 RAB27A TLL1 SHE PDGFRB ABLIM3 TMEM273
MS4A14 TRAPPC6B VEGFC ZRANB1 OR2W1 CNRIP1 NRN1 SEC23B CLSTN3 SEMA3G SHROOM4 USHBP1 NUAK1 RLN2 CRISP2 PEAR1 LYL1 ERVW-1 CBX2 ADRA2C TRIM51 SASH1 GPR137 RGMA MYCT1
ROBO2 PLA2G2E TNFRSF1B ETS1 NOVA2 ZPLD1 DAPK1 CRACDL ICAM2 KCTD12 CCL14 GIMAP8 KANK3 MAPK12 USP40 AHCYL2 RAMP2 ZNF652 C6orf141 GIMAP1 UBE2D3 B3GALNT1 HYAL1 CSRP3 TRIQK
OPRM1 IL19 CPNE4 PROCR SCNN1B ROBO4 NCCRP1 PIK3R3 CARD6 PTPRM PPP1R16B OTX2 LDB2 THSD1 GAS1 GASK1A THTPA SCN1A POSTN MYOM3 PIN4 PTDSS1 FYN GTF2E2 NEURL1B
SSTR2 CARD10 TIPRL PLCG2 LIMS2 WSCD1 KCNS2 ADCY3 TRAPPC13 OR10X1 GPR161 CD93 ADD2 MED19 FAM124B FOXP1 TLE4 SPAG6 CD36 TEK SPNS2 ARAP3 EXOC3L2 KRT32 MAP7D3
STARD13 SLC7A13 SRL SLITRK5 SYNPO SLCO2B1 PCDH19 OR5M9 ZNF521 SNCG MEOX2 CCDC69 GIPC3 KCNH4 KANK1 CAVIN2 PXDN PCDH11X AQP1 RIPK3 VSIG8 EIF3H ESAM MFNG GREB1
MACROD2 SLC22A1 SERPINI2 SMR3B MMS19 MEPE KLHL29 PRKCH NBEA GPRC5C TMEM88 RNF13 C3orf80 HSPA12B FLI1 CCPG1 SLC26A3 ARHGAP27 PPM1F NLGN2 STK10 DAAM2 RECK KLRB1 MON2
USP47 OC90 CYGB RABGAP1L IL27RA KCNA3 JCAD HCRT LGI4 LAIR2 FZD4 SALL4 FRG2 DNAH3 ZNF423 CCDC180 PHIP ECSCR PRCD FAM167B CD79B EHD2 NRBP1 PLD1 PALM
IQSEC1 CDH5 ALDH1A2 NRP1 KCNK3 GJA4 COX4I2 GPR4 CFAP47 EBF1 LOX KLHL20 LIX1 NHERF2 HNRNPR NXPH1 JAG2 ANKS4B STARD8 ZNF396 ID3 FLT4 RNF149 DPYSL2 DIPK2B
ENG ABRA PPARG CARD8 MLXIP TMEM126A ARRB1 SOX6 EBF3 COA1 SLU7 SELP RAET1E KIF20B SPARCL1 CALHM5 RNF17 BLID GATA2 RAB3C ADH1A DOCK2 PLXND1 CYBC1 NTRK2
MAK TXK IFNAR1 CFI PRSS56 TGFBR2 MTHFD2L VAMP5 TRIM64C IGFBP4 ZBTB46 HIP1 GPR146 CLDN5 MLLT10 OPA3 ZNF366 TRIM64 AIF1L AQP7 ADRA2B EGFL7 NRROS CHSY1 CCM2L
C1QTNF1 TMEM263 TMTC1 MMRN1 RGS22 TAS2R14 SGSH PODXL TIE1 MCF2L NOTCH1 RS1 GJA5 RHOJ LBX1 SLC9B2 SCO1 CHD2 ATOH8 AFAP1L1 CCDC188 SRPX SELENON EFCC1 EPAS1
TPO HHEX MIER2 ACAD8 EPHB4 EFHD1 C1orf115 SCN3B ARHGEF15 GALNT16 GPR52 SCARF1 HIPK1 ERG NR2F2 GJC1 INHBB NOSTRIN TAS2R8 TSPAN7 NLRP13 EMX2 OGDH TRIM64B CLEC14A
PLVAP CNR1 VEZT RASL11A SCAP KCNT2 PTPRB ZMPSTE24 TDRD10 SOX18 ZFP64 TAF9 S1PR1 CLCN5 ASAP1 PCBP3 SCAF4 PTPN12 ELP1 PTAFR ZFP1 ANO2 RBP7 ARHGAP31 KRTAP22-1
KLHL14 FGD5 FABP4 PALMD ADCY4 RASIP1 CCL16 ADGRF5 HIGD1B ART4 MITF MEIS3 IFIT5 NOTCH4 MRTFB MGAM PDE2A STEAP4 QTRT2 FRG2B MYOCD ZNF853 SHANK3 TM4SF18 SGK2
WDR27 PICALM PCDH17 TAL1 PIR RASA4 A2M THSD7A OLFM1 ERC2 GOLGA4 MGST1 SATB2 AIMP1 DDI2 SSR1 NPAS4 MEMO1 FGR BRCC3 PKN3 DDX42 TRAM2 SMAGP ARL4A
TMEM255B UBR4 ACVRL1 BRD3 OSBPL5 DOCK11
